# glucose transporter type 1 deficiency syndrome 1

Organism: Homo sapiens
Source: Alliance of Genome Resources disease annotations
Evidence codes: IAGP association of genotype and phenotype; IEA electronic annotation

A glucose transporter type 1 deficiency syndrome characterized by infantile-onset epileptic encephalopathy associated with delayed development, acquired microcephaly, and complex movement disorders.

Associated genes (1):
- SLC2A1 (solute carrier family 2 member 1): implicated, IAGP | implicated via orthology, IEA based on Slc2a1 (Mmu)

Identifier: DOID:0070561
Synonyms: classic glucose transporter type 1 deficiency syndrome; classic GLUT1 deficiency syndrome; classic GLUT1-DS; De Vivo disease; Encephalopathy Due To Glut1 Deficiency; GLUT1 deficiency syndrome 1
Parent terms: is a glucose transporter type 1 deficiency syndrome
